Organism: Canis lupus familiaris
Source: Gene Ontology annotations
Aspect: biological process
Evidence codes: IEA electronic annotation

Genes annotated directly (1):
- BACH2 (BTB domain and CNC homolog 2): involved in, IEA

GO term: primary adaptive immune response involving T cells and B cells
An adaptive immune response mediated by naive T or B cells against an antigen not previously encountered by immune system.
Identifier: GO:0090721
Parent terms: is a adaptive immune response based on somatic recombination of immune receptors built from immunoglobulin superfamily domains; is a primary adaptive immune response
